Organism: Homo sapiens
Source: ChEA3 tissue library, other lower GI
Content: genes co-expressed with the factor in samples of this tissue

Co-expressed genes (300):
OSTCP1, VN1R83P, RP3-468K18.6, TRIM60P18, RP4-800G7.3, RP11-258C19.4, RP11-724O16.1, RP11-562I5.1, RP11-397J20.1, ZNF816-ZNF321P, RP11-110I1.5, RP11-488L18.4, RP11-562I5.2, RP11-242D8.2, TRA2A, CATSPERE, FOXD4L5, AC008746.5, RP11-326C3.16, RP11-517P14.7, RP11-458F8.1, RP13-210D15.8, RP11-255H23.5, CTD-2623N2.3, RP11-814E24.3,
DCD, TLCD4-RWDD3, CTD-2062F14.2, PCNP, YAP1, AC069282.6, TMEM167A, SMIM17, ZNF878, VPS26A, PAIP1P1, GOLGA8J, MTND5P28, NOXRED1, BMS1P16, SPCS3, CTD-2331H12.5, MTND6P21, EMC2, RP11-611L7.2, BBS10, OCLM, DPY19L2P4, ZBTB26, MTATP6P26,
ERVFRD-3, ACTR2, ZRANB2, YWHAZP4, ZBTB6, TMEM167B, CTD-2561J22.2, AL109927.1, RP11-463D19.2, FAM199X, RANP4, LRRC39, ZFP2, ZNF670, RP1-7G5.5, UFM1, RAD23B, AC008914.1, AC087350.1, ELOCP19, POLR2KP1, NXT2, CHORDC1, HNRNPA3, ZNF326,
RFXAP, TTC14, FGFR1OP2, SEPTIN14, ZNF726, RP11-728K20.1, SPATA2P1, TAF1A, FAM76B, CTAGE7P, RP11-478C6.6, ERLEC1P1, SLC68A2P, CTC-493P15.2, GOLT1B, PURB, TRMT13, IMPG1, BNIP3P17, CDC42, C10orf88, VN1R81P, UBE2K, RP11-521C10.1, ADSS2,
RPL31P52, TAF13, CALM2P2, MIS12, RP11-1365D11.1, DDX6, UBE2Q2, RP11-365F18.6, DENR, RAB18, GOLGA8CP, FCF1P2, NMD3P1, GTF2H2C_2, EIF1AX, UBE2E1, RP11-797H7.1, OOSP1P2, RP11-603J24.9, HNRNPH3, ARL13A, SCML2P2, RP11-390G14.1, SNX16, RP11-382D8.3,
HTR1F, IKZF5, POLG2, SEC63, AC079753.4, XRCC4, RP3-382I10.7, RP11-454L9.2, CCDC82, B3GALNT1, GTF2A1, SET, RP11-155G14.5, IPO7, RNF146, RP11-686D22.3, ZNF770, EIF4EP1, MBLAC2, CTA-246H3.11, SUMO2P19, SAR1A, TAS2R20, RP11-30L15.4, MT-ATP8,
RP11-585F1.6, RIMOC1, USP9YP21, RRM2P3, SNRPGP14, PTGES3P2, PSMD12, CLK1, ZNF572, RP11-526D8.11, RAB5A, CCNJ, PTGES3, DSCC1, SFPQ, MTND5P1, GLMN, CTD-2542C24.14, TEX30, SLC25A36, CTC-471J1.10, LRRC70, FMR1, CYYR1, EIF3EP1,
MSTN, BMI1, NDFIP1, SPATA9, PPP6C, IGIP, MAGOH2P, PPP1CB, POLI, SYPL1, ERI1, MATN3, GMFB, TIGD7, IFT80, AC005776.1, SLC22A16, MZT1, SYNCRIP, NIPSNAP3B, PCDHB4, STAM2, DCAF17, RSL24D1P11, TSLIG3B,
SRSF10, RP11-573M3.3, TRUB1, ZNF781, AACSP1, C2orf69, SEPTIN14P4, TRAPPC6B, TMEM263, NAA50, RP11-82K18.2, NBEAP3, LYSMD3, ATG4C, ZNF182, ZNF833P, ZNF449, CGGBP1, RP11-349G13.3, KLHDC1, SCOC, RANBP6, AC073415.2, CTD-3105H18.4, RP11-64D22.1,
NFYB, GTF2IP9, MFAP3L, HSPE1-MOB4, C2orf66, KLRF1, RP1-39G22.4, PRPS1P2, FASTKD3, TUBE1, TAS2R10, RP11-295H24.3, DCUN1D4, JKAMP, RAB6C-AS1, RP11-536L3.4, TGDS, ERICH6B, ZNF443, ZNF354A, FGF8, AC069257.6, GPR135, AL138706.1, HNRNPA3P12,
ALG6, PIK3R1, AP000295.9, MYSM1, AC074117.13, BNIP3P11, RP11-678L1.1, RP3-418A9.3, TMEM267, RP11-379B18.1, SPDYA, BCAS2, HNRNPH1, TMEM123, HMGB1, RBM45, PATE2, CAPZA1, RP11-474D14.2, MTND3P10, ZNF204P, TRNT1, CD200R1, MIER1, TAS2R6P,
ZNF117, CBX3P2, HAT1, RPE, ZFP69, PEX3, PCMTD2, CBFB, TMED10, SOCS5P4, EFCAB7, UBXN4, ANGPTL5, ZBTB33, MTX3, ZNF214, ZFAND6, INMT-MINDY4, CLDN12, CHIC1, TTC32, PP2D1, ENPP5, CBR4, DYNLT2

Transcription factor: JRKL (JRK like)
